Cytosolic proline transfer rnas (TRNA-C-PRO)
Drosophila melanogaster, FlyBase gene groups

Identifier: FBgg0000407
Parent terms: subgroup of Cytosolic transfer rnas (TRNA-C)
Child terms with annotated genes: Cytosolic proline-tgg transfer rnas (TRNA-C-PRO-TGG) (5); Cytosolic proline-agg transfer rnas (TRNA-C-PRO-AGG) (7); Cytosolic proline-cgg transfer rnas (TRNA-C-PRO-CGG) (5)

Cytosolic proline-tgg transfer rnas (TRNA-C-PRO-TGG) (5):
- tRNA:Pro-TGG-1-1 (transfer RNA:Proline-TGG 1-1)
- tRNA:Pro-TGG-1-2 (transfer RNA:Proline-TGG 1-2)
- tRNA:Pro-TGG-1-3 (transfer RNA:Proline-TGG 1-3)
- tRNA:Pro-TGG-1-4 (transfer RNA:Proline-TGG 1-4)
- tRNA:Pro-TGG-1-5 (transfer RNA:Proline-TGG 1-5)

Cytosolic proline-agg transfer rnas (TRNA-C-PRO-AGG) (7):
- tRNA:Pro-AGG-1-1 (transfer RNA:Proline-AGG 1-1)
- tRNA:Pro-AGG-1-2 (transfer RNA:Proline-AGG 1-2)
- tRNA:Pro-AGG-1-3 (transfer RNA:Proline-AGG 1-3)
- tRNA:Pro-AGG-1-4 (transfer RNA:Proline-AGG 1-4)
- tRNA:Pro-AGG-1-5 (transfer RNA:Proline-AGG 1-5)
- tRNA:Pro-AGG-1-6 (transfer RNA:Proline-AGG 1-6)
- tRNA:Pro-AGG-1-7 (transfer RNA:Proline-AGG 1-7)

Cytosolic proline-cgg transfer rnas (TRNA-C-PRO-CGG) (5):
- tRNA:Pro-CGG-1-1 (transfer RNA:Proline-CGG 1-1)
- tRNA:Pro-CGG-2-1 (transfer RNA:Proline-CGG 2-1)
- tRNA:Pro-CGG-2-2 (transfer RNA:Proline-CGG 2-2)
- tRNA:Pro-CGG-2-3 (transfer RNA:Proline-CGG 2-3)
- tRNA:Pro-CGG-3-1 (transfer RNA:Proline-CGG 3-1)
